Organism: Xenopus laevis
Source: Alliance of Genome Resources disease annotations
Evidence codes: IEA electronic annotation

Associated genes (2):
- twist1.S (twist family bHLH transcription factor 1 S homeolog): implicated via orthology, IEA based on TWIST1 (Hsa)
- twist1.L (twist family bHLH transcription factor 1 L homeolog): implicated via orthology, IEA based on TWIST1 (Hsa)

Disease: Sweeney-Cox syndrome
A syndrome that is characterized by striking facial dysostosis, including hypertelorism, deficiencies of the eyelids and facial bones, cleft palate/velopharyngeal insufficiency, and low-set cupped ears and has material basis in heterozygous mutation in the TWIST1 gene on chromosome 7p21.
Identifier: DOID:0080538
Synonyms: SWCOS
Parent terms: is a autosomal dominant disease; is a syndrome; is a Craniofacial Abnormalities
